ATF1 K562 HG19
Homo sapiens, ChEA3, ENCODE ChIP-seq library

Content: genes bound by the factor in one ENCODE ChIP-seq experiment

Putative targets (1838):
AARS1, AARS2, ABCA11P, ABCA8, ABCB8, ABCG1, ABHD17A, ABHD2, ABHD8, ABI1, ABI3BP, ABITRAM, ABT1, ACAA1, ACAD10, ACAD9, ACAP2, ACO2, ACOT13, ACOT8, ACTL6A, ACTN1, ACTR3B, ACTR6, ADAM10,
ADAR, ADAT1, ADGRD1, ADIPOR1, ADNP2, ADPRS, AFG2B, AFMID, AGGF1, AGPAT4, AGTPBP1, AHCYL1, AHI1, AIMP2, AKAP17A, AKAP8, AKT1S1, AKT2, ALDOC, ALG10B, ALG14, ALKBH2, ALKBH7, AMD1, AMN1,
AMZ2, ANAPC11, ANGEL1, ANGEL2, ANKRD27, ANKS3, ANKZF1, ANP32B, ANTXR2, AP1G1, AP2B1, AP2S1, AP5Z1, APBB3, APEX1, APH1A, API5, APLNR, APLP2, APOBEC3B, APOBEC3C, APOO, APPBP2, APTX, AQP10,
AQR, AREL1, ARF1, ARF5, ARFGAP1, ARFIP2, ARHGAP19, ARHGAP19-SLIT1, ARHGDIB, ARL16, ARL4D, ARMCX3, ARMCX6, ARV1, ASL, ATF1, ATF6, ATF7IP2, ATG10, ATG13, ATG16L1, ATG2B, ATG4B, ATG5, ATL2,
ATM, ATP10D, ATP1A1, ATP5IF1, ATP5ME, ATP5MK, ATP5PD, ATP5PO, ATP6V0A1, ATP6V0B, ATP6V1E1, ATPAF2, ATXN1L, AUP1, AURKAIP1, AURKC, AZI2, AZIN1, B3GAT3, B3GNT6, B9D1, BAK1, BAZ2B, BBS4, BBS5,
BBS7, BBX, BCAS2, BCKDHB, BCL2L2, BCL2L2-PABPN1, BCL6, BDNF-AS, BECN1, BEX2, BEX5, BFAR, BIN3, BIRC3, BNIP2, BNIP3L, BORCS5, BRF2, BSDC1, BTBD9, BTD, BTF3, BTN2A1, BTN2A2, BTN2A3P,
BTN3A3, BUB1B, BUB3, BUD23, BUD31, BYSL, C1D, C1GALT1C1, C2CD5, C3AR1, CALHM5, CALR3, CAMK2N1, CAMLG, CAMP, CAMTA2, CARD6, CASC3, CASS4, CATSPER2P1, CATSPERG, CAVIN2, CBR4, CBX3, CCAR2,
CCDC117, CCDC13, CCDC15, CCDC150, CCDC159, CCDC163, CCDC169, CCDC169-SOHLH2, CCDC22, CCDC25, CCDC51, CCDC7, CCDC8, CCDC86, CCM2, CCNB1, CCNB1IP1, CCND1, CCND2, CCP110, CCPG1, CCRL2, CCT4, CCT6B, CD33,
CD3D, CD46, CD63, CD74, CDC27, CDC37, CDC37L1, CDC42, CDCA5, CDK11A, CDK11B, CDK12, CDK5R2, CDK5RAP1, CDKAL1, CDNF, CEBPZ, CECR2, CENPL, CENPW, CEP120, CEP152, CEP164, CEP295, CEP43,
CEP78, CEP97, CETN3, CFAP36, CFL1, CFP, CGA, CGB1, CGB2, CHCHD5, CHD6, CHEK2, CHGB, CHKA, CHMP1B, CHMP3, CHST11, CHUK, CIAO1, CIAO2A, CIAO3, CIAPIN1, CIB1, CIMAP1C, CINP,
CIRBP, CIRSR, CKAP2L, CKS1B, CLASP2, CLCC1, CLDND1, CLEC16A, CLIC2, CLINT1, CLK1, CLK4, CLN5, CLPB, CLPP, CLUL1, CMBL, CNPY2, COA4, COA5, COG8, COLGALT2, COMMD2, COPB1, COPB2,
COPE, COPS4, COPS5, COQ10A, COQ10B, COQ2, COQ5, COQ8B, COQ9, COX10, COX5A, COX6B1, COX7B, COX7C, COXFA4L2, CPD, CPEB3, CPNE1, CR1L, CREB1, CREBL2, CREBZF, CRELD1, CRIPT, CRK,
CRLS1, CRTC2, CRYM, CSAG1, CSF2RB, CSNK1D, CSNK1G1, CSRNP2, CSRP1, CSTF1, CSTF2, CTDSPL2, CTIF, CTNNBL1, CTNND1, CUEDC2, CUL4B, CUL7, CUTA, CWC25, CWF19L1, CWF19L2, CXCL8, CYB5B, CYB5R4,
CYB5R5, CYP17A1, CYP51A1, CYTIP, CYTOR, DAAM1, DAP, DARS2, DBF4B, DBT, DCAF1, DCAF11, DCAF16, DCAF4, DCAF4L2, DCDC1, DCP1A, DCP1B, DCUN1D5, DDIT4, DDRGK1, DDX18, DDX19A, DDX19B, DDX20,
DDX27, DDX50, DDX55, DENND6A, DEPDC1B, DEPDC4, DESI2, DGAT1, DGCR6, DGCR6L, DGUOK, DHRS1, DHX33, DHX38, DHX8, DIAPH1, DIAPH3, DKKL1, DLD, DMTF1, DNAH14, DNAI3, DNAJA3, DNAJB6, DNAJB8,
DNAJC1, DNAJC12, DNAJC14, DNAJC2, DNAJC24, DNAJC25, DNAJC25-GNG10, DNAJC30, DNTTIP1, DOK2, DOLPP1, DPAGT1, DPP3, DRGX, DSN1, DTL, DTWD2, DTYMK, DUS2, DUSP11, DUSP5, DXO, DYNC1H1, DYNC2I2, DYNLT2,
DYNLT2B, DYNLT3, E2F4, E4F1, EAPP, EARS2, ECD, ECM1, ECSIT, EDEM2, EEF1B2, EFCAB11, EFL1, EGF, EGR4, EHD1, EID1, EIF1AD, EIF2B1, EIF2B3, EIF2B4, EIF2S2, EIF3E, EIF3I, EIF3K,
EIF3M, EIF4A1, EIF4EBP3, EIPR1, ELMO1, ELOVL5, ELP3, ELP4, EMG1, ENTR1, ENY2, EP400, EPN1, ERCC5, ERF, ERGIC2, ERI1, ERICH1, ERLIN2, ERP29, ERP44, ERVFRD-1, ESCO1, ESF1, ESPL1,
ESS2, EXD2, EXOC1, EXOC6B, EXOSC4, EXTL2, EYA3, FADS1, FAHD2A, FAHD2B, FAM124B, FAM149B1, FAM162A, FAM234A, FAM50A, FAM8A1, FANCD2, FASTKD1, FASTKD3, FAU, FBL, FBXL18, FBXL9P, FBXO24, FBXO28,
FBXO33, FBXO34, FBXW2, FBXW9, FCF1, FCGR2A, FCRLA, FCSK, FDPS, FDXACB1, FER, FIBP, FILIP1, FIZ1, FKBP15, FKBP1A, FKBP1A-SDCBP2, FKBP2, FKBP7, FKBPL, FNBP4, FNIP1, FNTB, FOSL1, FOXL2,
FOXRED1, FSCN1, FTH1, FYB1, FYCO1, G0S2, GABARAP, GABPB2, GADD45B, GAK, GALE, GALK2, GANAB, GAPDHS, GART, GAS5, GATAD2A, GATC, GBA1, GBF1, GBP2, GCAT, GCC1, GCC2, GDAP2,
GDPD1, GEM, GEMIN6, GEMIN8P4, GET1, GFM2, GGCT, GGCX, GIMAP2, GIN1, GINS4, GK5, GLB1, GLIPR1, GLO1, GLTP, GMFG, GNB1, GNL2, GNL3, GOLGA1, GOLPH3, GORASP1, GOSR1, GOT1,
GPALPP1, GPAM, GPCPD1, GPHRA, GPHRB, GPS2, GPSM1, GPX4, GRAMD2B, GRN, GRPEL2, GRPR, GRWD1, GTF2A2, GTF2B, GTF2F2, GTF2H1, GTF2H3, GTPBP10, GTPBP3, GTPBP4, GTSE1, GUF1, GUK1, GUSB,
GUSBP11, GYPA, GYPE, H2AC11, H2AC15, H2AC4, H2AC8, H2BC18, H2BC21, H2BC9, H3-3B, H3C13, H4C5, H4C8, HAUS2, HAUS8, HAX1, HBD, HCFC1R1, HDAC8, HELB, HEMGN, HEMK1, HERPUD2, HES1,
HGS, HIBADH, HIGD1A, HIGD2B, HILPDA, HIPK1, HIRIP3, HJV, HLA-E, HLF, HM13, HMG20A, HMGXB3, HMMR, HMOX2, HNRNPF, HNRNPH1, HNRNPH2, HNRNPLL, HPS5, HSD17B7P2, HSF2BP, HSP90AB1, HSPA13, HSPA1L,
HSPA9, HSPE1, HSPE1-MOB4, HTATSF1, HTR3A, HYAL3, IARS1, IDH3B, IDH3G, IDI1, IDS, IER2, IER5, IFI27, IFITM1, IFITM2, IFNGR1, IFRD2, IFT122, IFT140, IFT172, IFT43, IGF1, IGHMBP2, IK,
IKBKB, IKBKG, IKZF5, IL10RA, IL20RB, IL33R, IMMP1L, IMP3, IMPDH2, INPP5B, INTS10, INTS7, INTS9, IPO4, IPO7, IPPK, IQCC, IQGAP3, IRAG1-AS1, ISCU, ISG20, JMY, JUNB, JUND, KAT8,
KBTBD6, KCNC3, KCNK5, KCTD5, KDM1A, KDM5A, KHDC4, KIAA0408, KIAA1143, KIF11, KIF15, KIF18A, KIF20B, KIF22, KIF24, KIF7, KIF9, KIFAP3, KIFBP, KLC1, KLF6, KLHDC3, KLHDC4, KLHL18, KLHL2,
KLHL24, KLHL28, KLHL4, KPNA6, KPTN, KRABD1, KRR1, KRT39, KRT8, KTI12, KXD1, KYAT1, KYAT3, LAMP2, LARP4, LARP7, LARS1, LAS1L, LCA5, LCMT1, LDLR, LEMD3, LENG8, LEO1, LGALS12,
LIAS, LIN37, LINC00115, LINC00221, LINC00471, LINC00921, LMAN2L, LMBR1L, LMO4, LNX1, LOH12CR2, LONP2, LRIF1, LRRC14, LRRC40, LRRC49, LRRC57, LRRC59, LRRC8A, LRRC8B, LRRCC1, LRRTM2, LRSAM1, LSG1, LSM10,
LSM3, LSM4, LTN1, LTV1, LUZP1, LY96, LYAR, LYSMD1, LYSMD3, LYZ, LZTFL1, MAF, MAF1, MAFF, MAGEA12, MAGED1, MAK16, MAN1B1, MANBAL, MAP1LC3B, MAPK14, MAPRE1, MARCHF3, MARCHF5, MARK3,
MBIP, MBLAC2, MBTPS2, MCM2, MCM6, MCM8, MCRIP1, MCTS1, MDM4, MDP1, MECR, MED17, MED18, MED21, MED24, MED27, MED30, MED6, MED8, MED9, METTL14, METTL15, METTL2A, METTL2B, MFAP1,
MFN1, MIB2, MIF4GD, MIGA1, MIMS1, MINDY1, MIPEP, MIR1208, MIR1539, MIR155, MIR1908, MIR194-1, MIR3175, MIR3178, MIR3180-5, MIR3655, MIR3917, MIR4435-1, MIR4435-2, MIR4453, MIR4522, MIR4706, MIR4738, MIR4757, MIR570,
MIR632, MIR639, MKRN1, MKRN2, MLF1, MLF2, MMACHC, MMUT, MON1B, MON2, MORC1, MOSPD2, MPI, MPZL3, MRE11, MRPL12, MRPL13, MRPL19, MRPL20, MRPL21, MRPL37, MRPL40, MRPL45, MRPL45P2, MRPL46,
MRPL47, MRPL49, MRPL50, MRPL52, MRPS10, MRPS11, MRPS12, MRPS15, MRPS16, MRPS17, MRPS18C, MRPS21, MRPS26, MRPS27, MRPS30, MRPS33, MRPS7, MSL3B, MTBP, MTCH2, MTERF1, MTF1, MTG2, MTHFD1, MTMR9,
MTO1, MTX1, MTX2, MUL1, MYL6B, MYO19, MYSM1, MZT2B, N4BP2L2, NAA11, NAA38, NAA80, NADK2, NANP, NAP1L4, NAPA, NAPB, NARS2, NAT14, NAT8B, NBPF10, NCAPH2, NCBP2, NCEH1, NCK1,
NCKAP1L, NCOA3, NCSTN, NDC1, NDEL1, NDOR1, NDUFA10, NDUFA13, NDUFA2, NDUFA5, NDUFA7, NDUFAB1, NDUFAF1, NDUFB6, NDUFB7, NDUFB9, NDUFS5, NDUFV1, NECAP1, NECTIN2, NEK2, NELFA, NEU1, NEU3, NFE2L2,
NFKBIZ, NFS1, NGLY1, NHP2, NIBAN1, NIF3L1, NIFK, NIPA2, NIPAL3, NIPBL, NKAP, NKAPP1, NKIRAS1, NMD3, NOA1, NOC2L, NOC4L, NOLC1, NOP10, NOP53, NOP58, NOSIP, NOTCH2NLA, NPHP1, NPHP4,
NPM3, NPRL2, NR1H2, NR2C1, NR2C2AP, NR4A3, NRIP3, NSL1, NSMCE1, NSMCE2, NSMCE3, NSMF, NSRP1, NSUN5, NSUN6, NTHL1, NTMT1, NUBPL, NUFIP1, NUP133, NUP188, NUP205, NUP54, NUP98, NUS1,
NXF1, OAT, OGFOD1, OGFOD2, OGT, OPA3, OPN4, OR51B5, OR52E2, OR5T1, ORC3, ORMDL3, OS9, OSBP, OSBPL11, OSGEP, OST4, OTUB2, OTUD3, OVCA2, OXA1L, OXNAD1, OXSM, P2RX1, P2RX7,
P2RY14, P4HTM, PA2G4, PAAF1, PABIR3, PACRGL, PAF1, PAK1IP1, PAN2, PAQR3, PARN, PARP2, PCLAF, PCNA, PCSK9, PDCD10, PDCD2, PDCD7, PDCL, PDE4A, PDHA1, PDIA3, PDIA4, PDIA6, PDK3,
PDP1, PDSS2, PELI1, PEX10, PEX11B, PEX14, PFAS, PFDN5, PGBD4, PGGT1B, PHACTR4, PHB2, PHKG2, PHOSPHO2, PIERCE2, PIGF, PIGG, PIGL, PIGU, PIGW, PIH1D1, PIK3CG, PIK3IP1, PIK3R4, PILRB,
PIM2, PITPNA, PLA2G15, PLAA, PLAAT3, PLEKHM1P1, PMFBP1, PMM2, PMPCA, PMVK, PNKD, PNMA8A, PNPLA2, PNPO, PNPT1, PNRC1, POC1A, POC1B, POC1B-GALNT4, POC5, POFUT2, POLA1, POLD2, POLD3, POLDIP2,
POLK, POLR1E, POLR1F, POLR1H, POLR2B, POLR2C, POLR2J4, POLR2K, POLR3D, POM121C, POP4, PPAN, PPAN-P2RY11, PPARD, PPM1K, PPOX, PPP1CB, PPP1R15A, PPP1R8, PPP2CA, PPP2R2A, PPP6C, PRAME, PRECSIT, PRKAB1,
PRKAG1, PROKR1, PROS1, PROSER1, PRPF31, PRPF38B, PRPF6, PRPS1, PRPSAP2, PRUNE1, PSD4, PSKH1, PSMA2, PSMA3-AS1, PSMA5, PSMB4, PSMB6, PSMC1, PSMC3, PSMC3IP, PSMC4, PSMD11, PSMD8, PSPH, PTCD2,
PTDSS2, PTPN11, PTPN22, PTPN23, PTPRU, PUS3, PXMP4, QSOX2, QTRT2, RAB11A, RAB1A, RAB21, RAB30, RAB5C, RAB8A, RABL3, RAD21, RAD51AP2, RAD51B, RAD51C, RANBP10, RANBP2, RANBP6, RANGAP1, RAP1B,
RARS2, RB1, RBAK, RBM12, RBM18, RBM19, RBM22, RBM3, RBM39, RBM4, RBM42, RBM48, RBM6, RBM7, RBMS2, RBMXL1, RBPJ, RBX1, RCC1, RCC1L, RCE1, RCHY1, RDH13, RDH14, RECQL5,
REL-DT, RELT, RER1, REXO2, RFC3, RHAG, RHCE, RHOB, RHOBTB3, RIF1, RIPK2, RMDN1, RMDN3, RNASEH1-DT, RNASEH2A, RNF122, RNF125, RNF141, RNF146, RNF168, RNF181, RNF19A, RNF216, RNF216P1, RNF26,
RNF4, RNF41, RNF7, RNFT2, RNMT, RNU11, RNU12, RPA2, RPAP3, RPL10, RPL12, RPL14, RPL22, RPL22L1, RPL23, RPL24, RPL26, RPL29, RPL35A, RPL36A, RPL36A-HNRNPH2, RPL36AL, RPL38, RPL41, RPL5,
RPL9, RPLP0, RPN1, RPRD1B, RPS13, RPS19, RPS19BP1, RPS21, RPS24, RPS26, RPS27, RPS28, RPS3, RPS6, RPS6KB2, RPS7, RPS9, RPSA, RPUSD2, RRM1, RRP1, RRP12, RRP36, RRP8, RRS1,
RSBN1, RSL1D1, RSL24D1, RSRC2, RTN3, RTN4, RUNDC3A, SACM1L, SAGE1, SAMD9, SAMSN1, SAR1A, SARAF, SARNP, SART3, SASS6, SAXO2, SBDS, SC5D, SCAMP2, SCAMP3, SCAND2P, SCD, SCFD1, SCFD2,
SCG2, SCHIP1, SCLY, SCN2A, SCNM1, SCRN3, SDF2, SDHB, SDHC, SDHD, SDR39U1, SEC13, SEC14L1, SEC22A, SEC22B, SEC23A, SEC31A, SEC62, SEC63, SELENOF, SELENOS, SELPLG, SEPHS2, SEPTIN7P2, SERINC3,
SERPINF1, SETD7, SETDB1, SF3A1, SF3A3, SF3B5, SGF29, SGTA, SH2D2A, SH3BGRL3, SHCBP1, SIGLEC12, SIKE1, SINHCAF, SIRT2, SIRT4, SIRT6, SKAP2, SKIC8, SKIL, SKP1, SKP2, SLAMF7, SLAMF9, SLC25A32,
SLC25A44, SLC25A5-AS1, SLC25A53, SLC26A7, SLC2A12, SLC30A5, SLC30A6, SLC35B4, SLC35E3, SLC35F5, SLC38A10, SLC38A2, SLC3A2, SLC45A4, SLC66A2, SLC75A1, SLC7A11, SLC7A5P1, SMARCA5, SMARCAL1, SMARCD2, SNAP25, SNAPC5, SNAR-G1, SNAR-G2,
SNHG10, SNHG11, SNHG15, SNHG20, SNHG3, SNHG7, SNHG8, SNHG9, SNIP1, SNRNP40, SNRNP70, SNRPA, SNRPB2, SNRPD2, SNU13, SNX1, SNX17, SNX19, SOCS4, SOSTDC1, SOX4, SPATA41, SPATA7, SPCS2, SPHK2,
SPI1, SPICE1, SPOP, SPRY1, SPRY4, SPRYD4, SPTA1, SPTLC1, SREK1, SRF, SRFBP1, SRGAP3, SRGN, SRP14, SRP19, SRP72, SRRD, SRRM1, SRRM2, SRRT, SRSF11, SRSF4, SRSF5, SRSF7, SS18L2,
SSBP2, SSR1, SSR2, SSU72, ST7-AS1, STAG3L4, STAMBP, STAR, STAT2, STIL, STK11IP, STMN1, STMN4, STX7, SUB1, SUGT1P1, SULT4A1, SUMO1, SUMO1P1, SUOX, SUPT16H, SUPT5H, SURF2, SWT1, SYCE2,
SYF2, SYMPK, SYS1, SYS1-DBNDD2, SYT11, TADA1, TAF10, TAF13, TAF1A, TAF1D, TAF2, TAF7, TAMM41, TAPT1, TAPT1-AS1, TARBP2, TATDN1, TATDN3, TBC1D12, TBC1D23, TBCC, TBCCD1, TBCE, TBCEL, TCEA1,
TCEAL9, TCF7L2, TCHP, TCN1, TCTA, TECR, TEKT3, TEKT4P2, TERF2, TFAP4, TFG, TFRC, THADA, THAP1, THAP10, THAP6, THAP7-AS1, THOC1, THOC5, THYN1, TIAL1, TIGD7, TIMM10B, TIMM17A, TIMM8B,
TIMP1, TINF2, TIPARP, TIPIN, TIPRL, TJAP1, TK1, TM9SF1, TMA7, TMED2, TMED7, TMED7-TICAM2, TMED9, TMEM101, TMEM128, TMEM129, TMEM147, TMEM156, TMEM167A, TMEM167B, TMEM175, TMEM179B, TMEM198, TMEM203, TMEM208,
TMEM214, TMEM222, TMEM232, TMEM234, TMEM33, TMEM41B, TMEM51, TMEM53, TMEM79, TMEM8B, TMEM9, TMEM94, TMEM97, TMEM9B, TMF1, TMSB4X, TMX2, TMX2-CTNND1, TNFAIP6, TNFRSF10B, TNFRSF19, TNFRSF21, TNPO3, TOMM20, TOMM34,
TOMM5, TOMM7, TOP3A, TOR1B, TOX4, TP53RK, TPD52L2, TPI1P2, TPPP2, TPRKB, TPX2, TRA2A, TRAIP, TRAPPC10, TRAPPC2B, TRAPPC4, TRIAP1, TRIM23, TRIM4, TRIP6, TRMT10C, TRMT1L, TRMT2A, TRMT61A, TRMT61B,
TRNT1, TROAP, TRPS1, TRUB1, TSC2, TSEN34, TSFM, TSG101, TSHZ1, TSNAX, TSNAX-DISC1, TSPAN32, TTBK1, TTC1, TTC21A, TTC28-AS1, TTC32, TTC5, TTF1, TTPAL, TUBA1A, TUBAL3, TUBB2A, TUBE1, TUBGCP6,
TUFM, TUT1, TVP23B, TVP23C, TVP23C-CDRT4, TXLNA, TXLNG, TXNDC16, TXNIP, TXNL1, TXNL4A, TYW1, TYW1B, TYW2, U2AF1, UAP1, UBAC1, UBALD1, UBAP1, UBASH3A, UBB, UBE2A, UBE2B, UBE2H, UBE2N,
UBE2O, UBE2V1, UBE2V2, UBE2W, UBL3, UBQLN3, UBR1, UBR7, UBXN4, UCHL5, ULBP2, UMPS, UNC50, UPF3B, UPRT, UQCRB, UQCRFS1, UQCRQ, UROD, USE1, USP2, USP3, USP35, USP36, USP8,
UTP6, VAV1, VCP, VCPKMT, VGF, VMA12, VMO1, VPS18, VPS25, VPS33B, VPS41, VPS4B, VPS53, VRK1, VRK3, VTA1, VTN, VTRNA1-2, VTRNA1-3, VTRNA2-1, WARS2, WASF1, WASHC2C, WASHC3, WASHC5,
WDHD1, WDR18, WDR25, WDR27, WDR3, WDR45B, WDR48, WDR53, WDR6, WDR7, WDR70, WDTC1, WFDC3, WIZ, WRAP53, WRAP73, WSB1, WWOX, XAB2, XBP1, XPC, XPO4, XPR1, XRCC1, XRCC4,
XRCC6, XRN1, XRRA1, YIPF2, YIPF5, YJU2B, YME1L1, YPEL4, YRDC, YTHDC1, YTHDC2, ZBED8L, ZBTB17, ZBTB21, ZBTB3, ZBTB40, ZBTB48, ZBTB49, ZC3H10, ZC3H11A, ZC3H18, ZC3HAV1, ZCCHC8, ZCCHC9, ZDHHC3,
ZDHHC4, ZER1, ZFAND2A, ZFAND2B, ZFAND5, ZFAT, ZFP36L2, ZFPL1, ZFYVE1, ZFYVE26, ZFYVE27, ZKSCAN1, ZMPSTE24, ZMYND8, ZNF112, ZNF121, ZNF136, ZNF138, ZNF143, ZNF155, ZNF17, ZNF175, ZNF177, ZNF180, ZNF197,
ZNF207, ZNF211, ZNF222, ZNF224, ZNF225, ZNF229, ZNF23, ZNF230, ZNF25, ZNF257, ZNF264, ZNF266, ZNF271P, ZNF273, ZNF277, ZNF285, ZNF286A, ZNF304, ZNF321P, ZNF324, ZNF324B, ZNF326, ZNF331, ZNF333, ZNF335,
ZNF33B, ZNF354B, ZNF37A, ZNF37BP, ZNF394, ZNF410, ZNF417, ZNF419, ZNF426, ZNF429, ZNF43, ZNF430, ZNF44, ZNF443, ZNF449, ZNF484, ZNF490, ZNF493, ZNF501, ZNF502, ZNF519, ZNF527, ZNF540, ZNF542P, ZNF543,
ZNF548, ZNF549, ZNF552, ZNF559, ZNF562, ZNF564, ZNF566, ZNF569, ZNF576, ZNF582, ZNF585B, ZNF586, ZNF587, ZNF589, ZNF600, ZNF611, ZNF622, ZNF626, ZNF627, ZNF641, ZNF653, ZNF669, ZNF670, ZNF670-ZNF695, ZNF675,
ZNF680, ZNF681, ZNF684, ZNF708, ZNF711, ZNF714, ZNF749, ZNF75A, ZNF766, ZNF767P, ZNF774, ZNF776, ZNF778, ZNF781, ZNF785, ZNF79, ZNF791, ZNF799, ZNF800, ZNF816, ZNF816-ZNF321P, ZNF83, ZNF837, ZNF846, ZNF875,
ZNF876P, ZNF883, ZNF92, ZNG1C, ZNG1E, ZNHIT3, ZSCAN12, ZSCAN21, ZSCAN30, ZSCAN32, ZSWIM1, ZSWIM7, ZWINT
